Disease: Blue Nevus
Species: Homo sapiens
Database: Rat Genome Database disease ontology annotations
Description: Usually a benign tumor, that commonly presents as a solitary blue nodule with spindled MELANOCYTES covered by smooth SKIN. Several variants have been identified, one variant being malignant. The blue color is caused by large, densely packed melanocytes deep in the DERMIS of the nevus. In CHILDREN, they usually occur on the BUTTOCKS and LUMBOSACRAL REGION and are referred to as cellular blue nevi. Malignant blue nevi are more commonly found on the SCALP.
Identifier: DOID:9001740
Synonyms: Blue Nevi; Cellular Blue Nevi; Cellular Blue Nevus
Parent terms: is a Pigmented Nevus
Child terms with annotated genes: Blue Rubber Bleb Nevus Syndrome (2)
Evidence codes: IAGP association of genotype and phenotype

Genes annotated directly (5):
- FMO3 (flavin containing dimethylaniline monoxygenase 3): IAGP from ClinVar PMID:35853340
- IRF2BPL (interferon regulatory factor 2 binding protein like): IAGP from ClinVar PMID:25741868
- SLC26A3 (solute carrier family 26 member 3): IAGP from ClinVar PMID:16199547
- SMPD1 (sphingomyelin phosphodiesterase 1): IAGP from ClinVar PMID:15221801
- USP9X (ubiquitin specific peptidase 9 X-linked): IAGP from ClinVar PMID:25741868

Further genes annotated to more specific terms (2):
GLMN, TEK
